# oculocutaneous albinism type 1A

Organism: Homo sapiens
Source: GenCC gene-disease validity submissions

Genes (1):
- TYR (tyrosinase): strong (autosomal recessive, Labcorp Genetics (formerly Invitae)) PMID:2119500 PMID:9259202; definitive (autosomal recessive, Laboratory for Molecular Medicine); supportive (autosomal recessive, Orphanet) PMID:20301345; definitive (autosomal recessive, G2P) PMID:1970634 PMID:2511845; 1 more

Identifier: MONDO:0008745
